Organism: Homo sapiens
Source: Harmonizome dataset Pathway Commons Protein-Protein Interactions
Set type: interacting protein
Association: protein-protein associations from low-throughput or high-throughput protein-protein interaction data
Measurement: association by data aggregation

Genes (829):
PPM1D, GTF3C4, NR2F6, VPS33A, BRD7, RFX1, H2BC12L, TET2, SMARCD2, E2F4, LRRC40, NAT10, RBMX, PAK1, WDR33, EIF2D, ACTB, SRP19, MIB1, EIF4A2, TRIP13, KIF27, APBB1IP, PSMD12, CLINT1,
CDC23, CTNND1, GEMIN6, NACC1, COPG2, AP1B1, OLA1, API5, ELAVL1, HNRNPU, HNRNPK, TUBB4B, PLK1, POLR3E, BZW1, EXOSC10, EIF3H, TAF15, H2BC3, SEH1L, UCHL5, H2BC15, RUVBL1, SFI1, RIF1,
FANCD2, SRSF1, ACTR1A, MAGED2, SUMO1, RBM14, WDR76, ARCN1, DHX38, OPTN, GTF3C2, CCT2, THOC2, GNA14, ASH2L, TUBGCP4, ACTR2, SEC23A, GTPBP1, CCT6A, MATR3, COPS3, EIF4A3, PLEC, FANCI,
H4C6, UBE2S, RNF2, EXOC3, ARHGEF2, RPS14, RFC2, RAE1, SNX12, GRWD1, GTF3C3, H2BC14, IK, PSMA3, MED16, EDC4, LDLRAP1, RBBP4, OXSR1, MAVS, PRPF40A, RXRB, DHX9, PABPN1, LMNA,
MAGEE2, COPS6, ZNF638, H2BC26, TRRAP, MORF4L2, DHX15, TP53BP1, TAF6, ATM, TARDBP, CDC73, CAND1, POLR1C, H3-4, INTS1, CCNT1, SHC1, ARAP1, METTL13, RACGAP1, CCT5, SMCHD1, FMR1, RPS6KB2,
THRAP3, RBM7, FEN1, SATB2, HNRNPC, ADNP, POLR2E, NCAPG, NIPBL, TANC2, SMARCA5, TUBA3E, VPS51, MACF1, PTBP2, SPEN, H3-3A, HNRNPA3, POLD1, NCOA6, DDX17, SHROOM3, RPS3, PYGO2, HAUS7,
YEATS4, PUF60, POC1B, SMARCC1, PPP2R1A, CHD8, FYTTD1, WRNIP1, SEC23B, DDX19B, SART1, RPL22, CUL4B, CWC15, EIF3E, IPO9, TAOK1, AURKB, HCFC2, RPS19, CLASP1, DDX23, TRAF2, TSG101, TUBB1,
CDC27, CHEK1, INTS13, ECT2, CCT4, STAG2, PSMC3, KANSL1, PHF20, DDX1, ARGLU1, MPP2, COPB2, LETM1, CNOT10, PHGDH, COPG1, NUP107, HDLBP, KPNB1, SMC4, VPS33B, CNOT12, EIF3G, PRKDC,
TET3, INTS8, BUB1B, BRIX1, CNOT1, PSMC1, NR2C2, DDX41, CCNB1, PPP1CA, KHSRP, DOCK5, PBRM1, RBM17, ELF2, SQSTM1, RPL3, ANAPC2, CSTF2, SND1, SNRNP70, RUVBL2, ERCC6L, RPL7A, SNRPE,
ARFGEF2, PSMD13, H2BC12, SUMO2, DNM1L, EXOC7, TUBG1, MYO15B, EXOC4, HNRNPA2B1, SREK1, CARD10, RPLP0, TMOD3, GTF3C1, IPO7, AP3B1, HNRNPD, NCOR2, SPTAN1, SMC1A, USP10, MTPAP, EIF3B, GSPT1,
ATG9A, TUBGCP2, PUM1, EXOSC6, SF3A3, LEO1, CPSF4, EXOC1, BABAM1, PICALM, HMMR, GCN1, PDLIM7, BCLAF1, FIP1L1, CHD7, EIF2S3, TPR, H3C2, SNRNP40, USP24, CSE1L, PNN, EPPK1, SMC2,
SRRM1, RANGAP1, SF3B1, YTHDC2, AFG2B, TXLNA, EWSR1, SMARCB1, DNM2, EBNA1BP2, PKN2, MAP2K7, SPTBN1, COP1, KIF21A, PPP2R1B, RPL36, PSMD1, GNB3, HSPA12A, RANBP2, RAD21, GATAD2B, RAD50, PCNT,
SRRT, SCYL2, H2AC7, MTA2, EHD1, HSP90B1, PPFIA1, NIBAN2, NUP153, RNF17, MELK, RFC5, CPSF2, CNOT3, EIF2S2, TRAP1, SNRPD1, HELLS, ETF1, CPSF7, USO1, SRSF5, NF1, SEPTIN7, CTBP1,
CSK, LENG9, SRSF11, FAF1, TUFM, U2AF1, VIM, MSH6, EIF4G2, MLKL, DYNC1LI1, PRPF6, MAP1B, TLN2, HNRNPA1, KDM4B, WDR77, KDM1A, PFKM, DDX47, RPL12, GMPS, NFIC, HDAC2, MYBBP1A,
PSMC5, SUGT1, IKBKE, RPL24, GOLGB1, SKIC8, SNRPB2, ACIN1, IPO5, AURKA, NRG1, H2BC5, KIF11, NSUN5, PRPF19, POLR3D, CDC5L, H2AB1, NUDC, CALCOCO2, SMARCD1, HSPB1, SRSF4, TOX4, CDK9,
MGA, LAS1L, DOCK8, EFTUD2, RAVER1, SNUPN, RBM4, TRMT1L, AKAP8, EHD4, E2F6, DPY30, HIRA, SYMPK, MEN1, TWF1, SNRPA, ARF4, ESR1, HNRNPAB, PUM2, TEX10, ABCF3, MORF4L1, ERCC1,
TAF9, SNX2, RBM39, EHMT1, EEF1A1, H2BC7, FUBP1, PCF11, NPM1, SRSF3, TCP1, KHDRBS1, POGZ, WAPL, KTI12, PSMD3, PSMC4, DYNC1H1, HCFC1, UPF2, ARHGEF1, TBKBP1, STAG1, ILF2, EPB41L3,
HSP90AA1, UBE2I, TAF1, SMC3, SNAPC4, VASP, NUDT21, CUL1, DSP, LRRC1, KMT2D, PARP1, NOLC1, CHD3, INTS3, HSP90AB1, NUP155, TP53, SUPT16H, TUBA1C, MAP2K4, SNRNP200, BAZ1A, PARVB, LRWD1,
RPL13, CPSF3, IRF3, TNFAIP2, CDKN2AIP, POLE, TAF12, TBL1XR1, TBK1, RPS25, H2AX, EIF2S1, BACC1, HSPA6, HIP1R, BRD4, USF1, DYDC2, DDX5, AZI2, BTAF1, INTS6, H3C15, PARP4, ARFIP1,
KPNA2, ROCK2, H2BC21, UBA5, SEC24C, POLR2A, PAGR1, DTYMK, TIAL1, ATR, RFC4, WDR18, DDX3X, DDX21, PSMD11, DDX39A, WDR26, TNPO1, VRK1, TUBA4A, PSMC6, PAXIP1, CPNE3, COPB1, BCAS2,
NR2F2, SF3A2, HSPD1, TUBB3, DIDO1, GAPDH, RPL8, COPS5, SMARCE1, RIOK1, HIC2, RFC3, UBE2M, H2AC20, AFG2A, NUCLEOLIN, ANXA11, INO80C, ETV6, ARF5, H2AC19, STK24, RPL4, NSF, OGT,
GSDME, TRIM28, DCTN1, STAT3, BCL7C, CAPG, FHOD1, DDX39B, H2AC14, ILK, PTBP1, DRG1, EXOC5, HLTF, USP48, WDR5, EIF4A1, PELO, FUS, PPARG, SETX, EXOC2, MED4, HNRNPH1, MRE11,
WDR5B, DNAJC13, GTPBP4, RALY, XPO5, TAF4, TRUB1, TUBB, PCBP1, NCAPH, DOCK1, EIF3I, KPNA1, HMGXB4, NUP93, UBE2Q1, PRPF8, CDC20, NUP37, CXXC1, YWHAE, MTA3, CDC16, EIF3L, SMARCC2,
MYB, ORC2, DDX6, HDAC1, FXR2, CDK1, CDC42BPG, DDB2, RTCB, WIZ, H2BC1, SMARCA2, ZNF462, COPA, GATAD2A, THAP1, HBS1L, ILF3, RPS13, TRIM21, RB1, GPS2, MCRS1, PIK3R4, SF3B3,
H2AZ1, SEPTIN9, RNF32-DT, DDB1, NCAPD2, HSPA5, PABPC1, HSPA8, AHNAK, CTNNA1, YY1, BZW2, SMARCA1, CCT3, SYNCRIP, EPS8L2, RPL31, PRCC, H2BC9, H2BC13, ITPK1, KMT2C, SCRIB, MBD3, ANXA7,
SNRPD3, DPF2, BLM, HTATSF1, DDX42, KIF4A, DDX46, UBC, FERMT1, PTBP3, DHX8, THOC1, PSMD2, TRIP12, PARVA, UTY, ENAH, CDK12, PELP1, SCAF8, LMO7, PSTPIP2, YLPM1, UTP18, ZC3HC1,
NELFB, NONO, SNW1, UBE2N, KIFBP, KMT2B, DYNC1LI2, KMT2A, BRD2, XRCC6, CPSF1, ANAPC1, UMPS, DIAPH1, TANK, WDR82, MTREX, SMARCAD1, RAD18, TUBGCP3, H2AC6, RCOR1, MEF2D, SRSF2, PDCD6IP,
KDM6B, MAP2K3, RPS18, CSTF3, ATRX, DCTN2, ZNF335, AQR, ELP1, SFPQ, PLRG1, HNRNPA0, RBBP7, HNRNPR, GTF3C5, RBM10, SRP72, LRRC47, DTL, SRP54, CAPZA1, PWP1, MYH9, DOCK2, MLH1,
RPL19, EIF2B4, CCT7, NFKB2, SF3A1, BID, SMN2, BRD8, GEMIN4, PRKAG1, STAB1, ANAPC7, H2BC17, EMSY, HNRNPF, NDC80, DDX19A, CTR9, ANLN, ZNF326, TAF7, GTF2I, NCOR1, SF3B4, DEPDC7,
PRPF3, SRSF6, RBM45, XPO6, LIMS1, VPS36, AGO2, PURA, DMAP1, BUB3, MVP, SNRPA1, H2BC11, CTNNB1, PSMC2, TAF5L, SENP3, WAS, G3BP2, MED12L, KDM6A, BPTF, RING1, SSUH2, ACTL6A,
NBN, RNF130, PCBP2, EIF5B, RPS6KA4, CHD4, KLC2, PFKP, USP39, EEFSEC, ASCL2, SRSF7, CTTN, CDK3, UBL4A, GNAS, SETD1B, ARID1A, PAK4, BUB1, UNC45A, MDN1, RPL23A, SUPV3L1, CUL4A,
U2AF2, SRRM2, MSH2, KNL1, SETD1A, MARK2, CKAP5, KIF2C, FASN, HUWE1, SF3B2, UPF1, ERAL1, MAD1L1, NUF2, CHERP, PRPF31, RFX5, XRN2, MED12, TLN1, GULP1, NELFCD, TTK, SRP68,
ZBTB7C, H2AC4, PRP4K, PKP3, UBN1, CHD1L, RBM15, IQGAP1, CCT8, TMPO, ORC3, LUC7L2, CLP1, U2SURP, SIN3A, INTS12, DIAPH3, ABCF1, MAP7, YBX3, HNRNPM, PSIP1, MAP2K2, QRICH2, TPX2,
SHOC2, DNAJA1, KAT8, SEC31B

Gene list: RBBP5
retinoblastoma binding protein 5. This gene encodes a ubiquitously expressed nuclear protein which belongs to a highly conserved subfamily of WD-repeat proteins. The encoded protein binds directly to retinoblastoma protein, which regulates cell proliferation. It interacts preferentially with the underphosphorylated retinoblastoma protein via the E1A-binding pocket B. Three alternatively spliced transcript variants that encode different protein isoforms have been described for this gene. [provided by RefSeq, Jul 2010] (NCBI Entrez Gene Database, 5929)
Link: http://www.ncbi.nlm.nih.gov/gene/5929
